filariasis
Rattus norvegicus, Rat Genome Database disease ontology annotations

A parasitic helminthiasis infectious disease that involves parasitic infection of the lymphatics and subcutaneous tissue by nematodes of the superfamily Filarioidea.

Identifier: DOID:1080
Synonyms: disease due to superfamily Filarioidea; elaeophoriases; elaeophoriasis; Filariases; filarioidea infection; filarioidea infections
Parent terms: is a skin disease; is a lymphatic system disease; is a Spirurida Infections
Child terms with annotated genes: onchocerciasis (5)
Evidence codes: ISO sequence orthology

Genes annotated directly (2):
- Il1rl1 (interleukin 1 receptor-like 1): ISO PMID:27592711
- Prg2 (proteoglycan 2, pro eosinophil major basic protein): ISO PMID:24626328

Further genes annotated to more specific terms (5):
RT1-Ba RT1-Ha Tlr4 Il1r1 Il13
